fused phalanges
Mus musculus (genes given as human orthologs), Harmonizome dataset MPO Gene-Phenotype Associations

anomaly of the long bones of the digits resulting in some or all the bones being joined together (Mammalian Phenotype Ontology, MP_0008730)

Link: http://www.informatics.jax.org/searches/Phat.cgi?id=MP:0008730
Set type: phenotype
Association: gene-phenotype associations from phenotyping studies of knockout mice
Measurement: association by various assays depending on phenotype

Genes (12):
BMPR1B, EN1, FBN2, FMN1, FREM2, FSTL1, GDF5, IRF6, JAG2, MYO10, PORCN, WNT7A
